GO term: URM1 activating enzyme activity
Species: Bos taurus
Database: Gene Ontology annotations
Description: Catalysis of the activation of the small ubiquitin-related modifier URM1, through the formation of an ATP-dependent high-energy thiolester bond.
Identifier: GO:0042292
Parent terms: is a ubiquitin-like modifier activating enzyme activity
Aspect: molecular function
Evidence codes: IBA biological aspect of ancestor; IEA electronic annotation; ISS sequence or structural similarity

Genes annotated directly (1):
- MOCS3 (molybdenum cofactor synthesis 3): enables, IEA; ISS; IBA
